Organism: Xenopus tropicalis
Source: Gene Ontology annotations
Aspect: biological process
Evidence codes: IEA electronic annotation

Genes annotated directly (1):
- amigo1 (adhesion molecule with Ig-like domain 1): acts upstream of or within, IEA

Further genes annotated to more specific terms (45):
amigo2 slitrk3 gp5 slitrk6 numb numbl clstn2 slitrk2 plxnb3 lrrtm4 fmr1 chodl rtn4rl2 lrrtm1 lrrc15 dct slitrk5 plxnb1 plxnb2 sema4d dbn1 znf335 dbnl srpx2 tiam1
LOC101734770 lrrc24 clstn1 ss18l1 fxr1 plxnd1 slitrk1 foxd3 neurl1 amigo3 syndig1 lrrc4b slitrk4 zfyve27 neurl3 frx1l plxnc1 serpinf1 rtn4rl1 clstn3

GO term: positive regulation of nervous system development
Any process that activates, maintains or increases the frequency, rate or extent of nervous system development, the origin and formation of nervous tissue.
Identifier: GO:0051962
Synonyms: up regulation of nervous system development; up-regulation of nervous system development; upregulation of nervous system development
Parent terms: is a positive regulation of developmental process; is a positive regulation of multicellular organismal process; is a regulation of nervous system development
Regulates: positively regulates nervous system development
Child terms with annotated genes: positive regulation of neurogenesis (24); positive regulation of synapse assembly (22)
